12917485-Table9
Homo sapiens, Harmonizome dataset GeneSigDB Published Gene Signatures

Study: PMID:12917485
Link: http://genesigdb.org/genesigdb/signaturedetail.jsp?signatureId=12917485-Table9
Set type: PubMedID
Association: gene-PubMedID associations by PubMedID of publication reporting gene signature
Measurement: association by data aggregation

Genes (392):
ABCB10, ABCD3, ABR, ACAD11, ACKR2, ACOT8, ACTB, ACTC1, ACTG2, AGO2, AKAP17A, AKT3, ALDH9A1, ALG13, ALOX5, AMPH, ANAPC7, ANGEL1, ANXA11, AP2S1, AP4M1, APPL2, AQP3, AQP7, ARF1,
ARG2, ARL2BP, ARL3, ARPC5, ASB1, ATP1B2, ATP1B3, AURKB, B2M, BBOF1, BCKDHB, BCL2, BCR, BMP7, BMPR2, BRCA1, BTG1, BUB1, C1QTNF1, CALR, CCL11, CCL25, CCL3, CCL4L2, CCNC,
CCT4, CCT6A, CCT7, CD59, CD74, CDC20, CDC25B, CDH13, CDK16, CDK5, CDKN2C, CDKN3, CEACAM5, CENPF, CENPN, CEP290, CES2, CFAP69, CHL1, CKB, CKS2, CLCN3, CLK1, CNR2, COMT,
COPB1, COQ6, CPA3, CPB2, CRYBA4, CS, CSE1L, CSF2, CSNK1E, CTAG1B, CTSO, CX3CR1, CYB5B, CYP2J2, CYP4B1, DCAF8, DCBLD2, DCLK1, DDOST, DDX17, DHFR, DHPS, DHRS1, DNASE1L3, DPYS,
DSEL, DYNLL1, E2F4, EDN1, EFNB1, EIF2B2, EIF4A1, ELF3, ELN, EPS8L1, EXT1, F2, FABP5, FAF1, FANCG, FBXL2, FGF2, FGFR4, FLT4, FOXJ1, FOXK2, FRY, FRZB, FTL, GALC,
GAPDH, GART, GATA3, GATM, GBA2, GET1, GFI1, GLA, GNAI1, GNAL, GNAS, GSTM3, GUK1, GYPB, H3-3B, HDAC2, HIVEP2, HMBS, HMOX1, HOXD1, HPN, HS3ST1, HSD17B6, HSPA8, HTATIP2,
IDI1, IDUA, IER2, IFI27, IFNAR1, IFNGR1, IGFBP5, IL32, IMPACT, INPP4B, INPPL1, INSR, IRF2BP2, IRF5, ITGAE, ITGBL1, KARS1, KAT6A, KDELR2, KIF21B, KIF23, KIF3A, KLF2, KLHDC10, KSR1,
KYNU, LDHA, LIG3, LMBR1, LMNB1, LOX, LRATD1, LRRC17, LYL1, MAD2L1, MADD, MAP1B, MAP3K14, MAPRE1, MCF2, MCL1, MCM2, MCM4, MCM6, MEG3, MELK, MFGE8, MFSD1, MICA, MMP1,
MMP12, MOV10, MRPL3, MSH3, MTMR3, MYBL2, MYD88, MYL1, MYL6B, MYO10, NAGA, NAMPT, NAP1L3, NCBP1, NCK1, NCOR2, NDP, NEK3, NFYA, NPRL3, NRAP, NT5E, NTRK2, NUMA1, NUP205,
ODC1, OGN, OMD, ORC2, OSBPL10, OSBPL1A, OSTF1, PAK2, PALS1, PAX3, PAX6, PAXIP1, PBX2, PBX3, PCNA, PCNX1, PCTP, PEBP1, PGAM1, PHKA2, PHLDA1, PIGA, PLA2G5, PLK1, PLP1,
PLP2, PLSCR1, PNKD, PNP, PON3, POR, PPA1, PPM1D, PPP1R12A, PPP2R1B, PPP2R3A, PPP2R5C, PPP5C, PRAME, PRKCB, PRKG1, PRLR, PRSS23, PSMA3, PSMB7, PSMD14, PSMD2, PTK2, PTMA, PTPRCAP,
PTPRT, RAB11FIP2, RAB31, RAB40A, RAB6A, RAD50, RALGPS2, RAN, RARB, RBM17, RBMX, RBPJ, RDX, REL, RETREG3, REXO2, RFC4, RIT2, RLN1, RNF14, RNH1, RPS10, RPS6KA3, RPSA, RRM1,
RTKN, S100P, SASH1, SAT1, SDK2, SEC14L1, SEC61G, SELL, SELP, SERPINA5, SFN, SH2B1, SHMT2, SKAP1, SLC25A1, SLC25A5, SLC25A6, SLC35A1, SLC3A2, SLC71A2, SLPI, SMAD3, SMAD4, SMAD6, SMARCC2,
SMG7, SNRPB, SNX17, SOCS1, SOCS2, SPIB, SPRR2C, SRPK1, SRPRB, SRSF7, SSBP1, SSR1, STAG3L4, STAT5B, STAT6, STRBP, STX5, SUMO1, TARBP1, TCEAL1, TCERG1, TFDP1, TFG, TGFB1, TGFB3,
THOC1, THOC5, TIMP2, TMED9, TMEM115, TNFAIP6, TNFRSF25, TNPO1, TOM1L2, TOP2A, TP53BP1, TRIO, TTC23L, TTN, TUBA3D, TUBA4A, TUBB, TXNRD1, UAP1, UBE4B, UBL4A, UBQLN1, UBR2, UCP2, UPP1,
USP31, VANGL1, WAS, XPC, XRCC5, YIF1A, YKT6, YWHAE, YWHAZ, YY1, ZBTB18, ZFYVE16, ZMYM4, ZMYND11, ZNF200, ZNF829, ZNFX1
